RCC1
Homo sapiens, Enrichr library BioPlex 2017

Set type: proteins that physically interact with the named protein or belong to its complex
Resource: http://bioplex.hms.harvard.edu/

Genes (14):
- DLGAP5 (DLG associated protein 5)
- KPNA3 (karyopherin subunit alpha 3)
- KPNA4 (karyopherin subunit alpha 4)
- KPNB1 (karyopherin subunit beta 1)
- NAV1 (neuron navigator 1)
- NUSAP1 (nucleolar and spindle associated protein 1)
- RAN (RAN, member RAS oncogene family)
- RANBP1 (RAN binding protein 1)
- RANBP2 (RAN binding protein 2)
- RANGAP1 (Ran GTPase activating protein 1)
- RGPD3 (RANBP2 like and GRIP domain containing 3)
- RGPD5 (RANBP2 like and GRIP domain containing 5)
- RGPD8 (RANBP2 like and GRIP domain containing 8)
- UBE2I (ubiquitin conjugating enzyme E2 I)
